# membrane raft assembly

Organism: Homo sapiens
Source: Gene Ontology annotations
Aspect: biological process
Evidence codes: IDA direct assay; IEA electronic annotation; IMP mutant phenotype; ISS sequence or structural similarity

The aggregation, arrangement and bonding together of a set of components to form a membrane raft, a small (10-200 nm), heterogeneous, highly dynamic, sterol- and sphingolipid-enriched membrane domains that compartmentalizes cellular processes.

Genes annotated directly (5):
- LRCH4 (leucine rich repeats and calponin homology domain containing 4): involved in, ISS; IEA
- ANXA2 (annexin A2): involved in, IMP PMID:23861394
- RFTN1 (raftlin, lipid raft linker 1): involved in, IMP PMID:12805216
- S100A10 (S100 calcium binding protein A10): involved in, IDA PMID:23861394
- EMP2 (epithelial membrane protein 2): involved in, ISS; IEA

Further genes annotated to more specific terms (8):
MIR138-1, ILK, IQGAP1, FLOT1, CAV2, CAV1, PACSIN2, CAV3

Identifier: GO:0001765
Synonyms: lipid raft assembly
Parent terms: is a membrane raft organization; is a membrane assembly
Child terms with annotated genes: plasma membrane raft assembly (9)
